# combined oxidative phosphorylation deficiency 39

Organism: Caenorhabditis elegans
Source: Alliance of Genome Resources disease annotations
Evidence codes: IEA electronic annotation

A combined oxidative phosphorylation deficiency that has material basis in homozygous or compound heterozygous mutation in the GFM2 gene on chromosome 5q13.3.

Associated genes (1):
- Y119D3B.14 (Tr-type G domain-containing protein): implicated via orthology, IEA based on GFM2 (Hsa)

Identifier: DOID:0111475
Synonyms: COXPD39; GFM2-RELATED CONDITION
Parent terms: is a autosomal recessive disease; is a combined oxidative phosphorylation deficiency
